# ZNF804A (zinc finger protein 804A)

Organism: Homo sapiens
Source: ChEA3 tissue library, brain
Content: genes co-expressed with the factor in samples of this tissue

Co-expressed genes (300):
PLXNA4 TRPC5 FRY RP3-403A15.5 KCNH5 SCN3A XKR4 SATB2 ANK3 GRIN2B ATP8A2 FUT9 KIDINS220 KIF5C SGIP1 DYNC1H1 NCAM1 RP11-415I12.2 AKAP6 CACNA2D1 SYT4 GRM7 ROBO2 DCLK1 LSAMP
TBX20 CLASP2 FLRT2 PPFIA2 ANK2 MYO5A SMARCA2 KIF3A PCLO CAMSAP2 HSPA12A PIK3R1 ELAVL2 PCDH7 SCN9A DGKI CHL1 PGM2L1 RTN4 TMOD2 TMX4 CEP170 NBEA SLC5A7 NKAIN2
PPP2R2B CSRNP3 ATP9A NRXN1 SCN3B RAB6A ATCAY KALRN C11orf87 CAMTA1 PRKAR2B RUNDC3B STMN2 HECTD4 RPL39P3 NSG2 PAK3 SERTAD4BP CALM1 TRIM2 RAB3C DLC1 SPTBN1 LRRC7 MEF2C
REEP1 RTN1 LONRF2 ATP2B1 PCDH10 HERC1 RALGAPA1 PRKACB MYCBP2 LRFN5 ARHGAP20 MAPRE2 PTPRO SLC1A1 SLITRK1 RP11-145O15.2 DLG2 CNTN5 SCN2A AKAP11 DOK6 HIVEP2 FAXC MAP2 EPS15
SEPTIN3 DOCK3 NMNAT2 SLC8A3 ARFGEF3 ZNF385D NTRK3 HS6ST3 GUCY1A2 CACNA1E RBFOX1 LRRTM2 GSK3B NCOA7 CPEB4 EPHA6 SCG3 HCN1 GNPTAB KIF1B RUFY3 GABRA2 YWHAG NDST3 ADD2
SLC4A8 TANC2 MARCHF4 CBLN2 PPP3CB AFTPH TNIK NEGR1 MAPK8 TBC1D9 TNR ELAVL4 SLC8A1 RIMBP2 SORCS3 HTR7 BMPR2 GLRA2 TMEM178B INPP5F MAPT ST8SIA3 KCTD16 ZYG11B PEG3
INA KIF21A PLPPR4 RBFOX2 ADCYAP1 NEFL WDR47 SOBP FRRS1L SESTD1 PRPH GABRB3 NALF1 STUM SPTAN1 NF1 FAM169A TRIO NETO1 KLC1 PLCB1 CCDC88A PRKCE CADM2 RIMS1
UNC13A KRT222 KCNMA1 GNG2 SYT1 GRK3 PDE4DIP RABGAP1L CLASP1 CPEB3 GRIK2 GRIA2 FRMPD4 WDFY3 MYO9A MTUS2 CDK5R1 CLCN4 SCG2 HTR2A ERICH3 CNTN1 LDLRAD4 PLPPR1 SYT16
VSTM2A ANKRD12 GNAL CDKL5 PAFAH1B1 MINAR1 ZNF804B SOX5 RGS7BP OPTN ADGRL3 GRIN2A MGAT4C SLC9A6 ARHGEF9 CLVS2 KCNQ5 DNM3 CTNNA2 RP1-13D10.3 STXBP5 KIFAP3 DNAJC6 PLCXD2 ONECUT2
ERC2 PPP2CA PKNOX2 GRIA4 ELMOD1 MYT1L LMBRD2 PREPL BLTP1 SCN8A SVOP DPP6 CREG2 HECW1 NAP1L5 ARHGEF12 NAP1L2 SERINC1 SYT11 SHC3 MOAP1 PRKAR1A GNAZ NSG1 RAB6B
INPP4A TMEM132B NAV3 GLRA3 MTMR7 BRAF RP1-161N10.1 CNR1 SLITRK3 AJAP1 STX12 PSD3 LYST DOP1A ADAM22 NDFIP1 CYP4X1 NFAT5 KCNH1 KIF3C IQCJ ATL1 RIMS2 B3GALT2 TMEFF2
ERBB4 GUCY1B1 TAOK3 TCAF1 ATP8A1 SECISBP2L CSMD3 FABP3 SPIRE1 DMXL2 BRINP1 RP11-144M17.1 OSBPL8 SH3BGRL2 KIAA1549L KCNB1 GAP43 ASTN1 CNTN4 NAP1L3 ASIC2 CACNA2D3 CLSTN2 ARRB1 ATXN1
